Organism: Candida albicans SC5314
Source: Gene Ontology annotations
Aspect: molecular function
Evidence codes: IBA biological aspect of ancestor

Genes annotated directly (2):
- ACP1 (Acp1p): enables, IBA
- ACP12: enables, IBA

GO term: acyl binding
Binding to an acyl group, any group formally derived by removal of the hydroxyl group from the acid function of a carboxylic acid.
Identifier: GO:0000035
Parent terms: is a small molecule binding
